# auditory receptor cell morphogenesis

Organism: Mus musculus
Source: Gene Ontology annotations
Aspect: biological process
Evidence codes: IGI genetic interaction; IMP mutant phenotype

Any process that alters the size or shape of an auditory receptor cell.

Genes annotated directly (6):
- Mir96 (microRNA 96): acts upstream of or within, IMP PMID:19363478
- Rac1 (Rac family small GTPase 1): acts upstream of or within, IMP (results in morphogenesis of cochlear inner hair cell) PMID:20016102
- Scrib (scribbled planar cell polarity): acts upstream of or within, IGI with Sec24b (occurs in cochlear labyrinth; results in morphogenesis of auditory hair cell) PMID:20215345
- Sec24b (SEC24 homolog B, COPII coat complex component): acts upstream of or within, IGI with Scrib (results in morphogenesis of auditory hair cell) PMID:20215345; IMP (results in morphogenesis of auditory hair cell) PMID:20215345
- Slitrk6 (SLIT and NTRK-like family, member 6): acts upstream of or within, IMP (results in morphogenesis of auditory hair cell) PMID:19936227
- Wdpcp (WD repeat containing planar cell polarity effector): acts upstream of or within, IMP PMID:24302887

Further genes annotated to more specific terms (24):
- Ripor2 (RHO family interacting cell polarization regulator 2)
- Sod1 (superoxide dismutase 1, soluble)
- Myo3b (myosin IIIB)
- Grxcr1 (glutaredoxin, cysteine rich 1)
- Clic5 (chloride intracellular channel 5)
- Ankrd24 (ankyrin repeat domain 24)
- Myo3a (myosin IIIA)
- Pdzd7 (PDZ domain containing 7)
- Grxcr2 (glutaredoxin, cysteine rich 2)
- Strc (stereocilin)
- Whrn (whirlin)
- Triobp (TRIO and F-actin binding protein)
- Clrn2 (clarin 2)
- Myo7a (myosin VIIA)
- Tecta (tectorin alpha)
- Pcdh15 (protocadherin 15)
- Pls1 (plastin 1 (I-isoform))
- Tprn (taperin)
- Lhfpl5 (lipoma HMGIC fusion partner-like 5)
- Cdh23 (cadherin related 23 (otocadherin))
- Rest (RE1-silencing transcription factor)
- Atp2b2 (ATPase, Ca++ transporting, plasma membrane 2)
- Nherf1 (NHERF family PDZ scaffold protein 1)
- Clrn1 (clarin 1)

Identifier: GO:0002093
Parent terms: is a embryonic morphogenesis; is a cell morphogenesis involved in neuron differentiation; part of inner ear morphogenesis; part of auditory receptor cell development
Child terms with annotated genes: auditory receptor cell stereocilium organization (26)
